Disease: congenital myopathy 16
Species: Rattus norvegicus
Database: Alliance of Genome Resources disease annotations
Description: A congenital myopathy that is characterized by onset of hypotonia and tremor in infancy and that has material basis in heterozygous mutation in the MYBPC1 gene on chromosome 12q23. Patients have mildly delayed walking, unsteady gait, proximal muscle weakness, and a high-frequency tremor of the limbs.
Identifier: DOID:0081348
Synonyms: CMYO16; CMYP16; Congenital Myopathy with Tremor; myogenic tremor; MYOTREM
Parent terms: is a autosomal dominant disease; is a congenital myopathy; is a Tremor
Evidence codes: IEA electronic annotation

Associated genes (1):
- Mybpc1 (myosin binding protein C1): implicated via orthology, IEA based on MYBPC1 (Hsa), Mybpc1 (Mmu)
